# gamma-aminobutyric acid import

Organism: Canis lupus familiaris
Source: Gene Ontology annotations
Aspect: biological process
Evidence codes: IEA electronic annotation

The directed movement of gamma-aminobutyric acid (GABA, 4-aminobutyrate) into a cell or organelle.

Genes annotated directly (2):
- SLC32A1 (solute carrier family 32 member 1): involved in, IEA
- SLC6A1 (solute carrier family 6 member 1): involved in, IEA

Identifier: GO:0051939
Synonyms: 4-aminobutyrate import; GABA import; gamma-aminobutyrate import; gamma-aminobutyric acid uptake
Parent terms: is a acidic amino acid transport; is a gamma-aminobutyric acid transport
